# PMC7695716-41467 2020 19878 MOESM7 ESM.xlsx-Genes Escaping K27me3-Genes Up-Regulated In RIS With Decreased Interactions With H3K27me3 Regions

Organism: Homo sapiens
Source: Enrichr library Rummagene signatures
Set type: gene sets mined from supplementary tables of open-access papers
Resource: https://rummagene.com/

Labelled up (98):
CREBRF, PRSS3P2, MAML3, SNRK, HECA, PNPLA8, PLD1, PODXL2, PRSS3, PRLR, IL1RAPL1, PPM1H, TMEM164, ECE1, PDE4B, NDRG1, SRPK1, PLEKHB2, DTNA, SLC1A3, ARHGAP24, GLIS3, RFX8, PRSS1, DIP2B,
KCNMA1, RPS6KA3, COLEC10, DNHD1, RORA, IRAK3, ARSG, CDK17, CLDN12, SOD2, TEX10, SDCCAG8, DKK2, DCBLD2, PTCHD4, DPP4, MAP3K4, BET1, NCOA7, SERPINB8, EFNA5, COL4A6, MREG, ERO1A, FAF2,
STXBP1, LPXN, KYNU, FAM13A, MTHFD2L, SLC9B2, RAB27B, SLC6A15, GIGYF2, MXI1, RGS17, DHX32, PKIA, MCTP1, ANTXR2, MME, RASSF5, RFX3, RB1CC1, PANX1, PIEZO2, CNIH3, NUMB, ATG7, ANK3,
COL4A5, GNG2, AKAP6, NRG1, TBC1D9, MAN1A1, ARL8B, PRSS2, SMTN, KCNN2, AMPD3, CDH13, PCMTD1, CD36, MCC, CDK14, SVIL, RAB38, GRIP1, RAB22A, HMGA2, LRFN5, AFAP1L2

Study: PMC7695716
